# Rheumatic fever

Organism: Homo sapiens
Source: Enrichr library Jensen DISEASES
Set type: genes associated with a disease
Resource: http://diseases.jensenlab.org/

Genes (13):
- AKAP17A (A-kinase anchoring protein 17A)
- CD40LG (CD40 ligand)
- CD79A (CD79a molecule)
- CDKN2A (cyclin dependent kinase inhibitor 2A)
- CRP (C-reactive protein)
- EGR3 (early growth response 3)
- MASP2 (MBL associated serine protease 2)
- MNT (MAX network transcriptional repressor)
- MRAP (melanocortin 2 receptor accessory protein)
- MYOM2 (myomesin 2)
- POMC (proopiomelanocortin)
- SKA2 (spindle and kinetochore associated complex subunit 2)
- ZKSCAN5 (zinc finger with KRAB and SCAN domains 5)
